GO term: identical protein binding
Species: Caenorhabditis elegans
Database: Gene Ontology annotations
Description: Binding to an identical protein or proteins.
Identifier: GO:0042802
Synonyms: isoform-specific homophilic binding
Parent terms: is a protein binding
Child terms with annotated genes: protein homodimerization activity (26)
Aspect: molecular function
Evidence codes: IBA biological aspect of ancestor; IDA direct assay; IEA electronic annotation; IPI physical interaction; ISS sequence or structural similarity

Genes annotated directly (79):
- ace-1 (Acetylcholinesterase 1): enables, IPI with ace-1 PMID:10891266; IPI with ace-1 PMID:11580201
- ace-3 (Carboxylic ester hydrolase): enables, IPI with ace-3 PMID:11580201
- aldo-1 (Fructose-bisphosphate aldolase 1): enables, IPI with aldo-1 PMID:14704431; IPI with aldo-1 PMID:19123269
- baf-1 (Barrier-to-autointegration factor 1): enables, ISS PMID:10908652
- bmy-1 (Boca/MESD chaperone for YWTD beta-propeller-EGF): enables, IPI with bmy-1 PMID:21397184
- C13F10.7 (CCHC-type domain-containing protein): enables, IPI with C13F10.7 PMID:12445390; IPI with C13F10.7 PMID:19123269
- cdc-48.1 (Transitional endoplasmic reticulum ATPase homolog 1): enables, IPI with cdc-48.1 PMID:24055316; IEA
- cdc-48.2 (Transitional endoplasmic reticulum ATPase homolog 2): enables, IPI with cdc-48.2 PMID:19123269; IEA
- ced-3 (Cell death protein 3 subunit p17): enables, IPI with ced-3 PMID:18776901; IPI with ced-3 PMID:20434985
- ced-4 (Cell death protein 4): enables, IPI with ced-4 PMID:16208361
- ces-2 (Transcription factor ces-2): enables, IPI with ces-2 PMID:23661758; IPI with ces-2 PMID:23791784
- cfim-1 (Cleavage and polyadenylation specificity factor subunit 5): enables, IPI with cfim-1 PMID:14704431; IPI with cfim-1 PMID:19123269
- crh-1 (CREB homolog crh-1): enables, IPI with crh-1 PMID:23661758; IPI with crh-1 PMID:23791784
- ctps-1 (CTP synthase): enables, IBA
- dnpp-1 (Aspartyl aminopeptidase): enables, IPI with dnpp-1 PMID:11731503; IPI with dnpp-1 PMID:19123269
- eff-1 (Protein kinase domain-containing protein): enables, IDA PMID:17011487; IPI with eff-1 PMID:24725407
- eif-2Balpha (Translation initiation factor eIF2B subunit alpha): enables, IPI with eif-2Balpha PMID:11731503; IPI with eif-2Balpha PMID:19123269
- ercc-1 (ERCC1-like central domain-containing protein): enables, IPI with ercc-1 PMID:23874210
- erh-1 (Enhancer of rudimentary homolog): enables, IPI with erh-1 PMID:14704431; IPI with erh-1 PMID:19123269
- F42H10.6 (Putative esterase F42H10.6): enables, IPI with F42H10.6 PMID:14704431; IPI with F42H10.6 PMID:19123269
- F52C6.3 (Ubiquitin-like domain-containing protein): enables, IPI with F52C6.3 PMID:12445390; IPI with F52C6.3 PMID:19123269
- F54D10.7 (Ubiquitin-like domain-containing protein): enables, IPI with F54D10.7 PMID:12445390; IPI with F54D10.7 PMID:19123269
- fos-1 (Transcription factor fos-1): enables, IPI with fos-1 PMID:23437011
- ftn-1 (Ferritin): enables, IPI with ftn-1 PMID:14704431; IPI with ftn-1 PMID:19123269
- ftn-2 (Ferritin): enables, IPI with ftn-2 PMID:14704431; IPI with ftn-2 PMID:19123269
- gcl-1 (BTB domain-containing protein): enables, IPI with gcl-1 PMID:14704431; IPI with gcl-1 PMID:19123269
- gcy-14 (Receptor-type guanylate cyclase gcy-14): enables, IDA (occurs in ASEL) PMID:23664973
- glc-1 (Glutamate-gated chloride channel alpha): enables, IPI with glc-1 PMID:22884106; IPI with glc-1 PMID:25143115
- gopc-1 (Golgi-associated PDZ and coiled-coil motif-containing protein): enables, IPI with gopc-1 PMID:14704431; IPI with gopc-1 PMID:19123269; IEA
- gst-42 (putative maleylacetoacetate isomerase): enables, IPI with gst-42 PMID:14704431; IPI with gst-42 PMID:19123269
- him-18 (SAP domain-containing protein): enables, IPI with him-18 PMID:23874210
- hprt-1 (Hypoxanthine phosphoribosyltransferase): enables, IPI with hprt-1 PMID:14704431; IPI with hprt-1 PMID:19123269
- hsf-1 (Heat shock transcription factor hsf-1): enables, IPI with hsf-1 PMID:21510947
- hsp-12.6 (SHSP domain-containing protein): enables, IPI with hsp-12.6 PMID:9139746
- hsp-90 (Heat shock protein 90): enables, IPI with hsp-90 PMID:14992718
- ipla-1 (Intracellular phospholipase A1): enables, IPI with ipla-1 PMID:23007400
- K02F3.2 (putative calcium-binding mitochondrial carrier K02F3.2): enables, ISS
- laf-1 (ATP-dependent RNA helicase laf-1): enables, IDA PMID:27546789
- lap-1 (Leucine aminopeptidase 1): enables, IPI with lap-1 PMID:14704431; IPI with lap-1 PMID:14992718; IPI with lap-1 PMID:19123269
- lmn-1 (Lamin-1): enables, IPI with lmn-1 PMID:18162544
- maoc-1 (MaoC-like domain-containing protein): enables, IPI with maoc-1 PMID:14704431
- mcu-1 (Calcium uniporter protein, mitochondrial): enables, IPI with mcu-1 PMID:27135929
- mei-1 (Meiotic spindle formation protein mei-1): enables, IPI with mei-1 PMID:14704431; IPI with mei-1 PMID:23918937; IDA PMID:28783150; IPI with mei-1 PMID:28783150
- mel-26 (Protein maternal effect lethal 26;Protein roadkill): enables, IPI with mel-26 PMID:14704431; IPI with mel-26 PMID:19123269; IPI with mel-26 PMID:23918937
- mep-1 (MOG interacting and ectopic P-granules protein 1): enables, IPI with mep-1 PMID:12088146
- ndk-1 (Nucleoside diphosphate kinase): enables, IPI with ndk-1 PMID:11731503; IPI with ndk-1 PMID:19123269
- paic-1 (Phosphoribosylaminoimidazole-succinocarboxamide synthase): enables, IPI with paic-1 PMID:14704431
- pas-2 (Proteasome subunit alpha type-2): enables, IPI with pas-2 PMID:11559592
- pas-7 (Proteasome subunit alpha type-3): enables, IPI with pas-7 PMID:11559592; IPI with pas-7 PMID:19123269
- pgl-1 (Guanyl-specific ribonuclease pgl-1): enables, IPI with pgl-1 PMID:26787882
- pgl-3 (Guanyl-specific ribonuclease pgl-3): enables, IPI with pgl-3 PMID:26787882
- psr-1 (Bifunctional arginine demethylase and lysyl-hydroxylase psr-1;JmjC domain-containing protein): enables, IDA PMID:25564762
- ptps-1 (Putative 6-pyruvoyl tetrahydrobiopterin synthase): enables, IPI with ptps-1 PMID:14704431; IPI with ptps-1 PMID:19123269
- R09H10.3 (putative 5-hydroxyisourate hydrolase R09H10.3): enables, IPI with R09H10.3 PMID:14704431
- rad-51 (DNA repair protein RAD51 homolog): enables, IPI with rad-51 PMID:11731503; IPI with rad-51 PMID:11778048; IPI with rad-51 PMID:14704431; IPI with rad-51 PMID:14711411; 1 more
- rme-8 (J domain-containing protein): enables, IPI with rme-8 PMID:19763082
- rpt-4 (putative 26S proteasome regulatory subunit 10B): enables, IPI with rpt-4 PMID:11559592
- sas-6 (Spindle assembly abnormal protein 6): enables, IPI with sas-6 PMID:21277013; IPI with sas-6 PMID:23064147
- secs-1 (O-phosphoseryl-tRNA(Sec) selenium transferase): enables, IPI with secs-1 PMID:14704431; IPI with secs-1 PMID:19123269
- sel-7 (Putative transcription factor sel-7): enables, IPI with sel-7 PMID:15020414
- slfl-5 (Tr-type G domain-containing protein): enables, IPI with slfl-5 PMID:14704431; IPI with slfl-5 PMID:19123269
- smo-1 (Small ubiquitin-related modifier): enables, IPI with smo-1 PMID:11731503; IPI with smo-1 PMID:19123269
- smu-1 (Smu-1 suppressor of mec-8 and unc-52 protein): enables, IPI with smu-1 PMID:27150041
- sop-2 (Polycomb protein sop-2;SAM domain-containing protein): enables, IPI with sop-2 PMID:15107848
- spas-1 (Spastin homolog): enables, IPI with spas-1 PMID:18202664; IPI with spas-1 PMID:19619244
- spd-5 (Spindle-defective protein 5): enables, IPI with spd-5 PMID:25977552
- spp-3 (Saposin B-type domain-containing protein): enables, IDA PMID:22677064
- sqv-4 (UDP-glucose 6-dehydrogenase): enables, IPI with sqv-4 PMID:14704431; IPI with sqv-4 PMID:19123269
- stim-1 (Stromal interaction molecule 1): enables, IPI with stim-1 PMID:22451904
- T03F6.3 (Glucosamine-6-phosphate deaminase): enables, IBA
- tax-4 (Cyclic nucleotide-gated channel): enables, IPI with tax-4 PMID:28099415; IPI with tax-4 PMID:32483338
- tdpt-1 (5'-tyrosyl-DNA phosphodiesterase): enables, IPI with tdpt-1 PMID:23104058
- tir-1 (ADP-ribosyl cyclase/cyclic ADP-ribose hydrolase;NAD(+) hydrolase tir-1;Sterile alpha and TIR motif-containing protein 1): enables, IPI with tir-1 PMID:14704431; IPI with tir-1 PMID:19123269
- tsp-21 (Tetraspanin-21): enables, IPI with tsp-21 PMID:25978409
- unc-3 (Transcription factor unc-3): enables, IDA PMID:25790851
- unc-43 (Calcium/calmodulin-dependent protein kinase II association-domain domain-containing protein;Calcium/calmodulin-dependent protein kinase type II): enables, IPI with unc-43 PMID:19123269; IPI with unc-43 PMID:20139983
- unc-45 (UNC-45/Cro1/She4 central domain-containing protein): enables, IPI with unc-45 PMID:23332754
- zip-7 (BZIP domain-containing protein): enables, IPI with zip-7 PMID:23661758; IPI with zip-7 PMID:23791784
- zyg-1 (putative serine/threonine-protein kinase zyg-1): enables, IPI with zyg-1 PMID:24980795

Genes annotated directly: enables, IEA (10):
cdd-1 cdd-2 ces-1 dct-1 pash-1 tfg-1 thk-1 tric-1B.1 tric-1B.2 Y71A12B.10

Further genes annotated to more specific terms (22):
- allo-1 (Allophagy receptor allo-1)
- app-1 (Xaa-Pro aminopeptidase app-1)
- C34C12.8 (GrpE protein homolog, mitochondrial)
- cep-1 (Transcription factor cep-1)
- cps-6 (Endonuclease G, mitochondrial)
- golg-5 (Golgin-84)
- gpdh-1 (Glycerol-3-phosphate dehydrogenase)
- gpdh-2 (Glycerol-3-phosphate dehydrogenase;putative glycerol-3-phosphate dehydrogenase 2)
- hlh-1 (Myoblast determination protein 1 homolog)
- hlh-2 (Helix-loop-helix protein hlh-2)
- lin-32 (Protein lin-32)
- madd-2 (E3 ubiquitin-protein ligase TRIM9)
- nadk-2 (NAD kinase 2, mitochondrial)
- pde-2 (putative 3',5'-cyclic phosphodiesterase pde-2)
- phb-2 (Mitochondrial prohibitin complex protein 2)
- rde-4 (DRBM domain-containing protein)
- sahd-1 (Deoxynucleoside triphosphate triphosphohydrolase sahd-1)
- sel-10 (F-box/WD repeat-containing protein sel-10)
- sod-1 (Superoxide dismutase)
- ssp-19 (Sperm-specific class P protein 19)
- syd-2 (Liprin-alpha)
- syg-2 (Nephrin;Synaptogenesis protein syg-2)
